Transcription factor: BACH1 (BTB domain and CNC homolog 1)
Species: Homo sapiens
Database: ChEA3 tissue library, prostate
Content: genes co-expressed with the factor in samples of this tissue

Co-expressed genes (300):
IL6ST, NIPBL, BRWD3, SETX, KDM7A, MORC3, RICTOR, TCP11L2, KLF3, NRIP1, UTY, CYLD, DYRK1A, COG5, USP34, ATXN7, SYNJ2, INO80D, MED13, ZNF292, ARHGEF12, ARAP2, XRN1, CEMIP2, BRAF,
GPCPD1, DICER1, ZNF407, SMG1, RAPGEF2, TRIP12, CRYBG1, HIPK3, USP53, HIVEP1, NAMPT, CPEB2, VMP1, SOS1, NCOA3, STK17B, RALGAPB, TAB2, TMEM106B, AFF1, MED13L, MTUS1, APOL6, RESF1, PELI1,
RFFL, PIK3CA, AFTPH, MYO9A, AC016549.1, BACE2, ARIH1, EPC2, ARFGEF2, DENND4A, ERCC6L2, TET2, SOS2, ANKRD50, STAM2, LRRC4, CPD, MAP4K3, SGMS2, NF1, RASA2, ZSWIM6, GPATCH2L, RNF169, MAP3K2,
DOCK5, SESTD1, DOCK9, RUFY3, IKZF2, ARHGAP12, VCPIP1, CDK17, MIB1, ANKRD36C, ATP8B1, RASAL2, SOD2, LRRTM2, CHD2, HELZ, ALDH1A3, BIRC6, TAB3, RGPD6, SMAD4, TBC1D15, CPLANE1, TUT7, WSB1,
STRN, PHLDB2, CREBRF, ARID5B, TLK2, CHD7, REL, PELI2, FOXO1, SLMAP, FNIP2, BLTP1, CEP350, RALGAPA1, PTPN3, RC3H1, SECISBP2, DST, PIBF1, DIS3, CRYBG3, ZNF451, CAB39, SLK, RBM39,
ARHGAP21, RUNX1, EXOC6B, SETD2, FNIP1, CCSER2, CTNND1, RP11-123N4.4, CDC50B, RPS6KB1, RAB3IP, PCF11, MAP4K5, RPS3P2, SFMBT2, ZNF460, ETV6, RNF217, NFIL3, FBXO11, DMTF1, MACF1, KATNBL1, LRCH1, GSAP,
LMO7, NAPG, RNF19A, PARP14, BRWD1, PAPOLG, GAREM1, RBM47, PTAR1, RGPD5, LYST, KDM4C, TPM4, PRKCH, FRYL, RB1CC1, FNDC3B, CCSER1, AIG1P1, ELF2, ITCH, PLSCR1, ZNF507, HIVEP2, VPS13C,
MAML2, RP11-473O4.1, TIPARP, RORA, FMN1, RNF213, LATS1, DENND4C, LHFPL2, TMEM181, NHLRC2, GOLGA4, INTS6, AFDN, RP11-437B10.1, RAB27B, GNAQ, WAPL, ZBTB21, MEF2A, KMT2A, PARP8, AFF4, ZC3H12C, ATXN1,
SPTBN1, FAM135A, ZKSCAN8, HOOK3, RNF152, PIK3C3, ZBED6, EFR3A, KLHL24, FMNL2, TGIF1, OTUD4, FABP5P5, FAT1, ZNF655, TMEM165, FGD6, GNE, NDUFS5P1, FRMD4B, FNTA, CHD9, CFLAR, WDFY3, RBM26,
TAOK1, C3orf52, PHF3, IL7, SYNE2, CHD1, CLIP4, BMP2K, ATG2B, SMG1P3, ELF1, SLF2, OGT, PHACTR2, SOCS2, PPP4R3B, ARHGAP42, CEP95, UBR2, ARHGAP26, PSME4, SMG1P1, TRIO, ABCA1, FBXL20,
AKAP13, AAK1, NSD3, PM20D2, RNF144B, AHNAK, CBLB, KDM3A, WWC2, CLEC2D, HECA, FBXO32, NOTCH2NLA, EIF2AK2, TMEM178B, KLF6, SH3D19, CLIP1, NFAT5, ZFC3H1, IFNAR1, GOLGB1, REV1, PDZD8, PHC3,
MGA, MTMR10, PLAGL1, SAT1, PGM2L1, ATF7IP, FER, LRRC37B, COG3, CCNC, USP6NL, RAP1B, ATAD2B, PTPN13, RAB21, TRIP11, PLEKHA1, ADAMTS9, MGAT4A, GAB1, NFKBIZ, PCNX1, RP11-274B21.1, TSC22D2, RP11-393I2.2
